Organism: Dictyostelium discoideum
Source: Gene Ontology annotations
Aspect: biological process
Evidence codes: IEA electronic annotation

Genes annotated directly (1):
- strap (WD40 repeat-containing protein): involved in, IEA

Further genes annotated to more specific terms (83):
- hbx5-2 (homeodomain containing protein)
- eIF3s5 (Mov34/MPN/PAD-1 family protein)
- esf2 (RNA-binding region RNP-1 domain-containing protein)
- DDB_G0269300 (hypothetical protein)
- eIF3s9 (RNA recognition motif-containing protein RRM)
- DDB_G0269304 (hypothetical protein)
- DDB_G0269830 (hypothetical protein)
- eIF3s6ip (eukaryotic translation initiation factor 3 subunit 6 interacting protein)
- prpf39 (pre-mRNA processing factor 39)
- lsm4 (LSM domain-containing protein)
- mdn1 (type A von Willebrand factor domain-containing protein)
- DDB_G0268990 (hypothetical protein)
- ccdc94 (hypothetical protein)
- bxdc1 (brix domain-containing protein)
- gemin5 (component of gems 5)
- eIF3s3 (Mov34/MPN/PAD-1 family protein)
- DDB_G0289547 (RNA recognition motif-containing protein RRM)
- pwp2 (WD40 repeat-containing protein)
- eIF3s12 (eukaryotic translation initiation factor 3, subunit 12)
- eif2G (translation initiation factor 2 gamma)
- sky1 (SRPK family protein kinase)
- DDB_G0287005 (proteasome component region PCI domain-containing protein)
- gemin2 (component of gems 2)
- u2af2 (RNA recognition motif-containing protein RRM)
- sf3a2 (U1-type zinc finger-containing protein)
- DDB_G0282901 (hypothetical protein)
- crop (Luc7 family protein)
- eIF3s4 (RNA recognition motif-containing protein RRM)
- eIF3s2 (WD40 repeat-containing protein)
- rps28 (40S ribosomal protein S28)
- snrpD2 (LSM domain-containing protein)
- DDB_G0293938 (hypothetical protein)
- usp39 (SAP DNA-binding domain-containing protein)
- DDB_G0268126 (hypothetical protein)
- bxdc2 (brix domain-containing protein)
- eIF3s6 (eIF-3 p48)
- isy1 (ISY1-like protein)
- DDB_G0289545 (hypothetical protein)
- sf3b1 (HEAT repeat-containing protein)
- cwc2 (pre-mRNA-splicing factor cwc2)
- eif3d (eIF-3 zeta)
- prp18 (hypothetical protein)
- eIF3s8 (eIF-3 p110)
- DDB_G0272686 (hypothetical protein)
- ddx20 (DEAD/DEAH box helicase)
- rps14 (40S ribosomal protein S14)
- rps19 (40S ribosomal protein S19)
- eIF2s2 (eIF-3 beta)
- DDB_G0267572 (hypothetical protein)
- prpf6 (PRP1 splicing factor domain-containing protein)
- DDB_G0288609 (hypothetical protein)
- DDB_G0276213 (hypothetical protein)
- eIF5 (eukaryotic translation initiation factor 5)
- DDB_G0287639 (hypothetical protein)
- prpf31 (pre-mRNA processing factor 31)
- eIF3s10 (eIF-3 theta)
- DDB_G0284021 (hypothetical protein)
- rpl5 (60S ribosomal protein L5)
- DDB_G0276085 (hypothetical protein)
- rrs1 (ribosome biogenesis regulatory protein)
- DDB_G0274405 (hypothetical protein)
- snrpC (C2H2-type zinc finger-containing protein)
- rpsA (40S ribosomal protein SA)
- snrpD1 (LSM domain-containing protein)
- DDB_G0276895 (hypothetical protein)
- snrpD3 (LSM domain-containing protein)
- DDB_G0295715 (NOL1/NOP2/Sun family protein)
- DDB_G0278819 (HAT repeat-containing protein)
- xab2 (TPR-like helical domain-containing protein)
- prpf4B (DYRK family protein kinase)
- DDB_G0286365 (hypothetical protein)
- eIF3s1 (eIF-3 alpha)
- mrt4 (mRNA turnover protein 4)
- eIF6 (eukaryotic translation initiation factor 6)
- hbx5-1 (homeodomain containing protein)
- fsjB (rRNA methyltransferase)
- capB (hypothetical protein)
- rvb2 (AAA ATPase domain-containing protein)
- DDB_G0279205 (CAATT-binding protein)
- snrpE (small nuclear ribonucleoprotein E)
- prpf8 (Mov34/MPN/PAD-1 domain-containing protein)
- rvb1 (AAA ATPase domain-containing protein)
- ascc3l (DEAD/DEAH box helicase)

GO term: protein-RNA complex assembly
The aggregation, arrangement and bonding together of proteins and RNA molecules to form a ribonucleoprotein complex.
Identifier: GO:0022618
Synonyms: ribonucleoprotein complex assembly; RNA-protein complex assembly; RNP complex assembly
Parent terms: is a protein-containing complex assembly; is a protein-RNA complex organization; part of ribonucleoprotein complex biogenesis
Child terms with annotated genes: ribosomal large subunit assembly (14); ribosomal small subunit assembly (8); spliceosomal complex assembly (11); generation of catalytic spliceosome for first transesterification step (2); generation of catalytic spliceosome for second transesterification step (2); spliceosomal snRNP assembly (17); spliceosome conformational change to release U4 (or U4atac) and U1 (or U11) (1); spliceosomal conformational changes to generate catalytic conformation (6); small nucleolar ribonucleoprotein complex assembly (13); formation of translation preinitiation complex (3); formation of cytoplasmic translation initiation complex (14); mRNA splice site recognition (4); small-subunit processome assembly (1); assembly of large subunit precursor of preribosome (1)
